Organism: Saccharomyces cerevisiae S288C
Source: Alliance of Genome Resources disease annotations
Evidence codes: IEA electronic annotation

Associated genes (1):
- SEC21 (coatomer subunit gamma): implicated via orthology, IEA based on Copg1 (Mmu)

Further genes annotated to more specific terms (24):
- AAH1 (adenine deaminase)
- ADE3 (trifunctional formate-tetrahydrofolate ligase/methenyltetrahydrofolate cyclohydrolase/methylenetetrahydrofolate dehydrogenase ADE3)
- ADK1 (adenylate kinase ADK1)
- ARC40 (Arc40p)
- BCK1 (mitogen-activated protein kinase kinase kinase BCK1)
- CRN1 (coronin)
- DCK1 (guanine nucleotide exchange factor DCK1)
- DNL4 (DNA ligase (ATP) DNL4)
- LHS1 (Hsp70 family chaperone LHS1)
- LTE1 (mitotic regulator LTE1)
- MIS1 (trifunctional formate-tetrahydrofolate ligase/methenyltetrahydrofolate cyclohydrolase/methylenetetrahydrofolate dehydrogenase MIS1)
- OST3 (dolichyl-diphosphooligosaccharide--protein glycotransferase OST3)
- OST6 (dolichyl-diphosphooligosaccharide--protein glycotransferase)
- PCM1 (phosphoacetylglucosamine mutase PCM1)
- PNP1 (purine-nucleoside phosphorylase)
- POL3 (DNA-directed DNA polymerase delta POL3)
- PSF1 (DNA replication protein PSF1)
- PTP1 (tyrosine protein phosphatase PTP1)
- PTP3 (tyrosine protein phosphatase PTP3)
- PUP1 (proteasome core particle subunit beta 2)
- TRE2 (putative zinc metalloprotease)
- URA7 (CTP synthase URA7)
- URA8 (CTP synthase URA8)
- VPS70 (putative zinc metalloprotease)

Disease: combined immunodeficiency
A primary immunodeficiency disease that involves multiple components of the immune system.
Identifier: DOID:0111962
Parent terms: is a primary immunodeficiency disease
Child terms with annotated genes: combined immunodeficiency and megaloblastic anemia with or without hyperhomocysteinemia (2); B cell and dendritic cell deficiency (1); T cell, B cell, and NK cell deficiency (3); immunodeficiency 55 (1); immunodeficiency 71 (1); severe combined immunodeficiency (8); combined T cell and B cell immunodeficiency (10)
